vulval location (GO:0034608)
Caenorhabditis elegans, WormEnrichr library GO Biological Process AutoRIF

Set type: genes linked to the term through PubMed papers that mention both

Genes (26):
- flp-8 (FMRF-Like Peptide)
- osm-3 (Osmotic avoidance abnormal protein 3)
- egl-3 (Neuroendocrine convertase 2)
- cil-7 (CILiary localization)
- lin-12 (lin-12/Notch intracellular domain)
- klp-6 (Kinesin-like protein)
- itr-1 (Inositol 1,4,5-trisphosphate receptor itr-1)
- swsn-4 (SWI/SNF chromatin remodeling complex core catalytic subunit swsn-4)
- egl-46 (Transcription factor egl-46)
- unc-104 (Kinesin-like protein unc-104)
- egl-21 (Carboxypeptidase E)
- unc-31 (Calcium-dependent secretion activator)
- cdc-25.4 (M-phase inducer phosphatase)
- flp-10 (FMRF-Like Peptide)
- inpp-5K (Inositol polyphosphate 5-phosphatase)
- lov-1 (Location of vulva defective 1)
- let-23 (Receptor tyrosine-protein kinase let-23;receptor protein-tyrosine kinase)
- unc-49 (Gamma-aminobutyric acid receptor subunit beta;Neur_chan_memb domain-containing protein;Neurotransmitter-gated ion-channel ligand-binding domain-containing protein;Neurotransmitter-gated ion-channel transmembrane domain-containing protein;uncharacterized protein)
- egl-8 (1-phosphatidylinositol 4,5-bisphosphate phosphodiesterase;1-phosphatidylinositol 4,5-bisphosphate phosphodiesterase beta egl-8;Phosphoinositide phospholipase C)
- flp-20 (FMRF-Like Peptide)
- ida-1 (Receptor-type tyrosine-protein phosphatase-like ida-1)
- daf-19 (RFX-like transcription factor daf-19)
- flp-12 (FMRF-Like Peptide)
- lin-3 (EGF-like domain-containing protein;Protein lin-3)
- egl-44 (TEA domain-containing protein;Transcription enhancer factor-like protein egl-44)
- wee-1.3 (Membrane-associated tyrosine- and threonine-specific cdc2-inhibitory kinase wee-1.3)
